Organism: Mus musculus
Source: miEAA, miRTarBase mature

microRNAs (1):
- mmu-miR-223-3p

microRNA set: Serf1
